Curated Gene Ontology annotations of one organism
Evidence codes: ISS sequence or structural similarity

mitochondrial inner membrane (cellular component, GO:0005743)
- MT-CYB (Cytochrome b): located in, ISS

Organism: Planigale maculata
